Organism: Homo sapiens
Source: Enrichr library GeDiPNet 2023
Set type: genes associated with a disease
Resource: http://gedipnet.bicnirrh.res.in/

Genes (14):
- COL4A5 (collagen type IV alpha 5 chain)
- CRB2 (crumbs cell polarity complex component 2)
- ARHGAP24 (Rho GTPase activating protein 24)
- LMX1B (LIM homeobox transcription factor 1 beta)
- E2F3 (E2F transcription factor 3)
- PAX2 (paired box 2)
- SYNPO (synaptopodin)
- LMNA (lamin A/C)
- TRPC6 (transient receptor potential cation channel subfamily C member 6)
- NXF5 (nuclear RNA export factor 5)
- ANLN (anillin, actin binding protein)
- INF2 (inverted formin 2)
- ACTN4 (actinin alpha 4)
- MYO1E (myosin IE)

Gene list: Focal Segmental Glomerulosclerosis
